Organism: Homo sapiens
Source: Enrichr library GTEx Tissues V8 2023
Set type: genes expressed above or below average in a tissue or tissue sample
Resource: https://gtexportal.org/home/

Up-regulated or higher (100):
- AMY2B (amylase alpha 2B)
- PGGHG (protein-glucosylgalactosylhydroxylysine glucosidase)
- REG3G (regenerating family member 3 gamma)
- TECPR1 (tectonin beta-propeller repeat containing 1)
- GCG (glucagon)
- REG1B (regenerating family member 1 beta)
- SLC39A5 (solute carrier family 39 member 5)
- SERPINA4 (serpin family A member 4)
- CPB1 (carboxypeptidase B1)
- CLDN6 (claudin 6)
- LGALS2 (galectin 2)
- SEL1L (SEL1L adaptor subunit of SYVN1 ubiquitin ligase)
- GATM (glycine amidinotransferase)
- G6PC2 (glucose-6-phosphatase catalytic subunit 2)
- PNLIPRP1 (pancreatic lipase related protein 1)
- CPA2 (carboxypeptidase A2)
- FKBP11 (FKBP prolyl isomerase 11)
- FAM3B (FAM3 metabolism regulating signaling molecule B)
- SLC4A4 (solute carrier family 4 member 4)
- GNMT (glycine N-methyltransferase)
- PTF1A (pancreas associated transcription factor 1a)
- SYCN (syncollin)
- CTRC (chymotrypsin C)
- PRDX4 (peroxiredoxin 4)
- TRPV6 (transient receptor potential cation channel subfamily V member 6)
- ERICH5 (glutamate rich 5)
- NR5A2 (nuclear receptor subfamily 5 group A member 2)
- DCDC2 (doublecortin domain containing 2)
- AQP12A (aquaporin 12A)
- PRSS2 (serine protease 2)
- XBP1 (X-box binding protein 1)
- TPST2 (tyrosylprotein sulfotransferase 2)
- GPR119 (G protein-coupled receptor 119)
- CELA2A (chymotrypsin like elastase 2A)
- CLPSL1 (colipase like 1)
- REG3A (regenerating family member 3 alpha)
- CLPSL2 (colipase like 2)
- CTRL (chymotrypsin like)
- ONECUT1 (one cut homeobox 1)
- IAPP (islet amyloid polypeptide)
- SLC30A8 (solute carrier family 30 member 8)
- MNX1 (motor neuron and pancreas homeobox 1)
- CLPS (colipase)
- LHFPL5 (LHFPL tetraspan subfamily member 5)
- PLA2G1B (phospholipase A2 group IB)
- OR10G6 (olfactory receptor family 10 subfamily G member 6)
- FBXW12 (F-box and WD repeat domain containing 12)
- SERPINI2 (serpin family I member 2)
- LENG9 (leukocyte receptor cluster member 9)
- SLC38A5 (solute carrier family 38 member 5)
- IL22RA1 (interleukin 22 receptor subunit alpha 1)
- NEURL3 (neuralized E3 ubiquitin protein ligase 3)
- HOMER2 (homer scaffold protein 2)
- RNF186 (ring finger protein 186)
- CUZD1 (CUB and zona pellucida like domains 1)
- ANXA4 (annexin A4)
- GP2 (glycoprotein 2)
- OR4D5 (olfactory receptor family 4 subfamily D member 5)
- ERO1B (endoplasmic reticulum oxidoreductase 1 beta)
- PNLIPRP2 (pancreatic lipase related protein 2 (gene/pseudogene))
- SLC30A2 (solute carrier family 30 member 2)
- AMY1A (amylase alpha 1A)
- PRSS1 (serine protease 1)
- CATSPERB (catsper channel auxiliary subunit beta)
- GLP1R (glucagon like peptide 1 receptor)
- EPB41L4B (erythrocyte membrane protein band 4.1 like 4B)
- CELA2B (chymotrypsin like elastase 2B)
- ERP27 (endoplasmic reticulum protein 27)
- PNLIP (pancreatic lipase)
- CTRB1 (chymotrypsinogen B1)
- REG1A (regenerating family member 1 alpha)
- SPINK1 (serine peptidase inhibitor Kazal type 1)
- RBPJL (recombination signal binding protein for immunoglobulin kappa J region like)
- CELA3B (chymotrypsin like elastase 3B)
- KLK1 (kallikrein 1)
- BHLHA15 (basic helix-loop-helix family member a15)
- SLC43A1 (solute carrier family 43 member 1)
- CLDN10 (claudin 10)
- UBD (ubiquitin like modifier D)
- AQP12B (aquaporin 12B)
- PDIA2 (protein disulfide isomerase family A member 2)
- KIRREL2 (kirre like nephrin family adhesion molecule 2)
- CPA1 (carboxypeptidase A1)
- CFTR (CF transmembrane conductance regulator)
- PKHD1 (PKHD1 ciliary IPT domain containing fibrocystin/polyductin)
- INS (insulin)
- KCNK16 (potassium two pore domain channel subfamily K member 16)
- OR2I1 (olfactory receptor family 2 subfamily I member 1 (gene/pseudogene))
- TMED6 (transmembrane p24 trafficking protein 6)
- TC2N (tandem C2 domains, nuclear)
- GUCA1C (guanylate cyclase activator 1C)
- CHST4 (carbohydrate sulfotransferase 4)
- AMY2A (amylase alpha 2A)
- SCTR (secretin receptor)
- PDX1 (pancreatic and duodenal homeobox 1)
- PRSS3 (serine protease 3)
- CEL (carboxyl ester lipase)
- CTRB2 (chymotrypsinogen B2)
- CELA3A (chymotrypsin like elastase 3A)
- AMY1C (amylase alpha 1C)

Gene set: Pancreas Male 30-39
